Organism: Homo sapiens
Source: DisGeNET, all sources
Class: Pathologic Function

Score 0.1 to 0.3 (20):
SERPINH1 LMNA LPP PLOD1 TBCD RNASET2 SLIT2 ADAMTS2 VGLL4 ZMPSTE24 ATP6V0A2 SPATA6 SLC35D4 SHISAL1 C10orf90 STK35 LINC02153 LINC01239 OTX2-AS1 SLC7A14-AS1

Score below 0.1, mostly text-mined (2):
- NFKB1 (nuclear factor kappa B subunit 1)
- RELA (RELA proto-oncogene, NF-kB subunit)

Disease: Fetal Membranes, Premature Rupture
UMLS: C0015944
